hsa-miR-30c-1-3p
Homo sapiens, Harmonizome dataset MiRTarBase microRNA Targets

Link: http://mirtarbase.mbc.nctu.edu.tw/php/detail.php?mirtid=MIRT006274
Set type: microRNA
Association: target gene-microRNA associations from low-throughput or high-throughput microRNA targeting studies
Measurement: association by data aggregation

Genes (8):
- DYRK1B (dual specificity tyrosine phosphorylation regulated kinase 1B)
- FTSJ1 (FtsJ RNA 2'-O-methyltransferase 1)
- HMBOX1 (homeobox containing 1)
- PPIA (peptidylprolyl isomerase A)
- SLC39A8 (solute carrier family 39 member 8)
- SRPRA (SRP receptor subunit alpha)
- SRRT (serrate, RNA effector molecule)
- UBE2O (ubiquitin conjugating enzyme E2 O)
